Organism: Homo sapiens
Source: Probes & Drugs

Targets (12):
- MRDA: inhibitor; drug target
- MAPT (microtubule associated protein tau): biochemical pActivity 4.65
- HPGD (15-hydroxyprostaglandin dehydrogenase): biochemical pActivity 4.5
- FAP (fibroblast activation protein alpha): cellular pActivity 7.01
- FTSI: inhibitor; drug target
- MRCA: inhibitor; drug target
- DACB: inhibitor; drug target
- CYP3A4 (cytochrome P450 family 3 subfamily A member 4): biochemical pActivity 5.4
- MRCB: inhibitor; drug target
- DACA: inhibitor; drug target
- DACC: inhibitor; drug target
- ALDH1A1 (aldehyde dehydrogenase 1 family member A1): biochemical pActivity 6.45

Compound: CEFDITOREN PIVOXIL
